# glucose-6-phosphate dehydrogenase activity

Organism: Sus scrofa
Source: Gene Ontology annotations
Aspect: molecular function
Evidence codes: IBA biological aspect of ancestor; IEA electronic annotation

Catalysis of the reaction: D-glucose 6-phosphate + NADP+ = D-glucono-1,5-lactone 6-phosphate + NADPH + H+.

Genes annotated directly (2):
- G6PD (glucose-6-phosphate dehydrogenase): enables, IEA; IBA
- H6PD (hexose-6-phosphate dehydrogenase/glucose 1-dehydrogenase): enables, IEA; IBA

Identifier: GO:0004345
Synonyms: 6-phosphoglucose dehydrogenase activity; D-glucose 6-phosphate dehydrogenase activity; G6PDH; glucose 6-phosphate dehydrogenase (NADP) activity; glucose-6-phosphate 1-dehydrogenase activity; NADP-dependent glucose 6-phosphate dehydrogenase activity
Parent terms: is a oxidoreductase activity, acting on the CH-OH group of donors, NAD or NADP as acceptor
